Organism: Schizosaccharomyces pombe
Source: PomBase single-locus phenotype annotations

Genes whose perturbation gives this phenotype (2):
- alp14 (microtubule polymerase alp14): alp14-L615A (amino_acid_mutation, Not assayed or wild type, microscopy) PMID:24790093
- alp7 (kinetochore-associated protein Alp7): alp7-L461A (amino_acid_mutation, Not assayed or wild type, microscopy) PMID:19696784

Phenotype: decreased protein localization to cytoplasm, with protein mislocalized to nucleus, during mitotic interphase
A cell phenotype observed in the vegetative growth phase of the life cycle in which the localization of a protein to the cytoplasm is decreased, and some of the protein is present in the nucleus instead, during interphase of the mitotic cell cycle.
Identifier: FYPO:0006181
Synonyms: decreased protein localisation to cytoplasm, with protein mislocalised to nucleus, during mitotic interphase; decreased protein localization in cytoplasm, with protein mislocalized to nucleus, during mitotic interphase; decreased protein localization to cytoplasm, with protein mislocalized to nucleus, during interphase of mitotic cell cycle; decreased protein localization to cytoplasm, with protein mislocalized to nucleus, during mitotic interphase, during vegetative growth; reduced protein localization to cytoplasm, with protein mislocalized to nucleus, during mitotic interphase
Parent terms: is a decreased protein localization to cytoplasm, with protein mislocalized to nucleus
